GOBP_RESPIRATORY_GASEOUS_EXCHANGE_BY_RESPIRATORY_SYSTEM
Homo sapiens, MSigDB 2026.2.Hs, GO biological process

respiratory gaseous exchange by respiratory system

Exact source: GO:0007585

Members (33):
YWHAZ, ELN, ATP1A2, GRPR, NLGN3, TSHZ3, ECEL1, BLOC1S6, GAA, NLGN2, GRP, ADORA1, CYSLTR1, COX5B, UCP3, HNMT, SFTPC, PHOX2B, MTG2, NEK10, ODAD4, NMBR, TMPRSS11D, NMB, EDNRA,
TNNC1, BPGM, MTG1, SFTPB, FTO, PASK, CSF2RB, NTSR1
